microfilament-proteins
Homo sapiens, Harmonizome dataset Phosphosite Textmining Biological Term Annotations

Set type: biological term
Association: protein-biological term associations by occurrence of biological term in abstracts of publications describing phosphosite on protein
Measurement: association by text-mining

Genes (209):
DSTN, MYH9, PRKCA, PRPH, CRYAB, GUCY1A1, SORBS1, PPP1R14A, MYOM2, RPS6KA1, PPP2R5D, PPP1R12A, TRPC3, MYBPC3, ILK, BECN1, DAPP1, ARPC5, DMTN, DCX, CORO7, ACTN1, ARHGEF2, ITGB3, RAD51,
CEACAM1, WASF2, AQP2, VASP, LASP1, STAT3, CORO1C, MYH2, MPL, ADD2, DSP, PECAM1, KIR2DL1, DBN1, KCNA2, STMN1, SYN1, SSH1, LIMK2, ITGB7, TAGLN, WASF1, SVIL, PTK2, TNNT2,
SNTB2, CDC25C, MYH10, ACTN4, TUBGCP6, ARPC1B, CTTN, SUN2, SNCA, MYLK, TAGLN2, BCAR1, ADAP1, NIFK, CDKN1B, NEFH, GAP43, MYL12B, AFAP1, MIP, CFL1, MAPK14, RDX, EVL, AKT2,
FSCN1, CAMK2A, HSPB6, NREP, WASL, BAD, LSP1, ICAM3, ATIC, GRIA1, MAPK1, CORO1A, MAPT, PARVA, JUP, PRKCI, RND3, KRT18, MARK2, CLASP2, SPI1, SLC9A3, ITGB1, HDAC7, TRIOBP,
CDK5R1, RB1, APC, INSR, VCL, CAPZA1, PACSIN1, PTPN11, SYN3, LIMA1, HSPB1, MSN, NES, DIXDC1, ITGB2, LRRC7, EFHD2, NR1H2, DRD3, CTNNB1, TMOD1, PLEC, SRC, PRKAA1, DYNLT1,
PXN, PPP1R1B, RPS6KB1, FLNC, RAF1, SYN2, FLNA, RAG2, RCSD1, GSK3B, SLC6A4, PPP1R9B, CORO1B, AKT1, LIMK1, BRCA2, MTSS1, KRT19, VIM, PFN1, MARCKS, MACF1, PTPN6, DRD2, DBNL,
WAS, NSMF, H3C1, NECTIN2, MAPKAPK2, LCP1, MYOM1, TPM1, KRT17, LRRK2, MAPK8, PRKCB, LMNA, ERMN, PAK1, GRIN2B, GFAP, MYO6, ABI1, MYL9, PRKCD, MAPK3, PPP1R9A, VIL1, MAP2K3,
NEFM, GP1BA, CNN3, EZR, DES, MAP2K1, CCDC88A, MAP4, PTK2B, ENAH, NF2, RPS6, DPYSL2, NEFL, TNNI3, FLII, ITGA4, RAD52, CREB1, FLI1, APP, SPN, ADD1, ARHGAP24, EPS8,
PDGFRB, MYH14, CNN1, KRT8, CALD1, KRT20, KRT6C, FOXO1, LMNB2
